Organism: Gallus gallus
Source: Gene Ontology annotations
Aspect: biological process
Evidence codes: IBA biological aspect of ancestor; IEA electronic annotation

Genes annotated directly (5):
- RACGAP1 (Rac GTPase activating protein 1): involved in, IEA
- SLC26A1 (solute carrier family 26 member 1): involved in, IEA; IBA
- SLC26A3 (solute carrier family 26 member 3): involved in, IEA; IBA
- SLC26A5 (solute carrier family 26 member 5): involved in, IEA; IBA
- SLC26A7 (solute carrier family 26 member 7): involved in, IEA

Genes annotated directly: involved in, IBA (5):
- SLC13A1 (solute carrier family 13 member 1)
- LOC100859549 (sulfate transporter-like)
- SLC26A4 (solute carrier family 26 member 4)
- SLC25A10 (solute carrier family 25 member 10)
- SLC26A9 (solute carrier family 26 member 9)

Genes annotated directly: involved in, IBA; IEA (4):
SLC26A8 SLC26A6 SLC26A11 SLC26A2

GO term: sulfate transmembrane transport
The directed movement of sulfate across a membrane.
Identifier: GO:1902358
Synonyms: sulphate transport
Parent terms: is a inorganic anion transport; is a transmembrane transport; is a sulfur compound transport
